pontocerebellar hypoplasia type 1D
Mus musculus, Alliance of Genome Resources disease annotations

A pontocerebellar hypoplasia type 1 characterized by severe hypotonia and motor neuronopathy detectable at birth or in infancy that has material basis in homozygous or compound heterozygous mutation in the EXOSC9 gene on chromosome 4q27.

Identifier: DOID:0112323
Synonyms: EXOSC9-RELATED CONDITION; PCH1D
Parent terms: is a autosomal recessive disease; is a pontocerebellar hypoplasia type 1
Evidence codes: IEA electronic annotation

Associated genes (1):
- Exosc9 (exosome component 9): implicated via orthology, IEA based on EXOSC9 (Hsa), RRP45 (Sce)
